regulation of gamma-aminobutyric acid secretion (GO:0014052)
Mus musculus, miEAA, GO Annotations indirect mature

microRNAs (6):
mmu-miR-15a-5p, mmu-miR-297a-5p, mmu-miR-340-5p, mmu-miR-362-5p, mmu-miR-541-5p, mmu-miR-543-3p
